Organism: Mus musculus
Source: Gene Ontology annotations
Aspect: biological process
Evidence codes: IBA biological aspect of ancestor; IEA electronic annotation; ISO sequence orthology

Genes annotated directly (4):
- Edn2 (endothelin 2): involved in, IBA; IEA; ISO
- Edn3 (endothelin 3): involved in, IBA; IEA; ISO
- Edn1 (endothelin 1): involved in, IBA; IEA; ISO
- Ednrb (endothelin receptor type B): involved in, IEA; ISO

GO term: vein smooth muscle contraction
A process in which force is generated within smooth muscle tissue, resulting in a change in muscle geometry. This process occurs in the vein. Force generation involves a chemo-mechanical energy conversion step that is carried out by the actin/myosin complex activity, which generates force through ATP hydrolysis. The vein is a vessel carrying blood away from the capillary beds.
Identifier: GO:0014826
Parent terms: is a phasic smooth muscle contraction; is a vascular associated smooth muscle contraction
